Compound: PF 04628935
Species: Homo sapiens
Database: Probes & Drugs

Targets (10):
- CHRM1 (cholinergic receptor muscarinic 1): biochemical pActivity 6.07
- CHRM2 (cholinergic receptor muscarinic 2): biochemical pActivity 6.6
- CHRM3 (cholinergic receptor muscarinic 3): biochemical pActivity 5.82
- CHRM4 (cholinergic receptor muscarinic 4): biochemical pActivity 6.74
- CHRM5 (cholinergic receptor muscarinic 5): biochemical pActivity 6.18
- DRD3 (dopamine receptor D3): biochemical pActivity 6.32
- DRD4 (dopamine receptor D4): biochemical pActivity 5.87
- GHSR (growth hormone secretagogue receptor): cellular pActivity 8.26
- HRH2 (histamine receptor H2): biochemical pActivity 5.48
- SIGMAR1 (sigma receptor chaperone 1): biochemical pActivity 6.28
